Organism: Gallus gallus
Source: Gene Ontology annotations
Aspect: molecular function
Evidence codes: IBA biological aspect of ancestor; IEA electronic annotation

Genes annotated directly (2):
- GCN1 (GCN1, eIF2 alpha kinase activator homolog): enables, IEA
- PELO (pelota mRNA surveillance and ribosome rescue factor): enables, IBA; IEA

GO term: stalled ribosome sensor activity
A molecule that recognizes stalled ribosomes and initiates a signaling response.
Identifier: GO:0170011
Parent terms: is a molecular sensor activity
